# decreased keratinocyte apoptosis

Organism: Mus musculus
Source: Mouse Genome Informatics, Mammalian Phenotype annotations of single-gene genotypes

reduction in the number of keratinocytes undergoing programmed cell death

Genes whose perturbation gives this phenotype (3):
- Casp3 (caspase 3): Casp3<tm1Flv>/Casp3<tm1Flv> PMID:22949508
- Map3k6 (mitogen-activated protein kinase kinase kinase 6): Map3k6<tm1Hijo>/Map3k6<tm1Hijo> PMID:19214184
- Trex2 (three prime repair exonuclease 2): Trex2<tm1.2Coso>/Trex2<tm1.2Coso> PMID:19654293; Trex2<tm1.2Coso>/Y PMID:19654293

Identifier: MP:0009581
Synonyms: reduced keratinocyte apoptosis
Parent terms: is a abnormal keratinocyte apoptosis; is a decreased apoptosis
